Organism: Homo sapiens
Source: Harmonizome dataset HPO Gene-Disease Associations
Set type: phenotype
Association: gene-phenotype associations by mapping disease genes to disease phenotypes
Measurement: association by data aggregation

Genes (83):
- DNAJC5 (DnaJ heat shock protein family (Hsp40) member C5)
- SCN2A (sodium voltage-gated channel alpha subunit 2)
- MSH6 (mutS homolog 6)
- USH2A (usherin)
- ADGRV1 (adhesion G protein-coupled receptor V1)
- MT-TQ (mitochondrially encoded tRNA glutamine)
- MED12 (mediator complex subunit 12)
- USH1C (USH1 protein network component harmonin)
- MT-ND6 (mitochondrially encoded NADH dehydrogenase 6)
- ALDH5A1 (aldehyde dehydrogenase 5 family member A1)
- TTC19 (tetratricopeptide repeat domain 19)
- ATP13A2 (ATPase cation transporting 13A2)
- NDP (norrin cystine knot growth factor NDP)
- MT-TF (mitochondrially encoded tRNA phenylalanine)
- HMBS (hydroxymethylbilane synthase)
- HSD17B10 (hydroxysteroid 17-beta dehydrogenase 10)
- MT-CO1 (mitochondrially encoded cytochrome c oxidase I)
- SLC52A2 (solute carrier family 52 member 2)
- CPOX (coproporphyrinogen oxidase)
- ARSA (arylsulfatase A)
- MT-CO3 (mitochondrially encoded cytochrome c oxidase III)
- PCDH15 (protocadherin related 15)
- USH1G (USH1 protein network component sans)
- CTSH (cathepsin H)
- CISD2 (CDGSH iron sulfur domain 2)
- MT-TW (mitochondrially encoded tRNA tryptophan)
- CYP27A1 (cytochrome P450 family 27 subfamily A member 1)
- CIB2 (calcium and integrin binding family member 2)
- PCCB (propionyl-CoA carboxylase subunit beta)
- ZDHHC9 (zDHHC palmitoyltransferase 9)
- DISC2 (disrupted in schizophrenia 2)
- MT-ND5 (mitochondrially encoded NADH dehydrogenase 5)
- DBT (dihydrolipoamide branched chain transacylase E2)
- BCKDHA (branched chain keto acid dehydrogenase E1 subunit alpha)
- JPH3 (junctophilin 3)
- CLRN1 (clarin 1)
- PRNP (prion protein (Kanno blood group))
- MT-TL1 (mitochondrially encoded tRNA leucine 1 (UUA/G))
- MT-ND4 (mitochondrially encoded NADH dehydrogenase 4)
- TBP (TATA-box binding protein)
- MYO7A (myosin VIIA)
- ZNF365 (zinc finger protein 365)
- WHRN (whirlin)
- DCTN1 (dynactin subunit 1)
- HCRT (hypocretin neuropeptide precursor)
- C9orf72 (C9orf72-SMCR8 complex subunit)
- PPT1 (palmitoyl-protein thioesterase 1)
- TNFSF4 (TNF superfamily member 4)
- MLH1 (mutL homolog 1)
- SNCA (synuclein alpha)
- DCAF17 (DDB1 and CUL4 associated factor 17)
- MT-ND1 (mitochondrially encoded NADH dehydrogenase 1)
- EPM2A (EPM2A glucan phosphatase, laforin)
- PMS2 (PMS1 homolog 2, mismatch repair system component)
- HLA-DQB1 (major histocompatibility complex, class II, DQ beta 1)
- MT-TS1 (mitochondrially encoded tRNA serine 1 (UCN))
- PDZD7 (PDZ domain containing 7)
- MSH2 (mutS homolog 2)
- KCNQ2 (potassium voltage-gated channel subfamily Q member 2)
- ECM1 (extracellular matrix protein 1)
- SLC52A3 (solute carrier family 52 member 3)
- UPF3B (UPF3B regulator of nonsense mediated mRNA decay)
- MT-TS2 (mitochondrially encoded tRNA serine 2 (AGU/C))
- CLN6 (CLN6 transmembrane ER protein)
- P2RY11 (purinergic receptor P2Y11)
- MT-CO2 (mitochondrially encoded cytochrome c oxidase II)
- MOG (myelin oligodendrocyte glycoprotein)
- SLC6A19 (solute carrier family 6 member 19)
- BCKDHB (branched chain keto acid dehydrogenase E1 subunit beta)
- WFS1 (wolframin ER transmembrane glycoprotein)
- NHLRC1 (NHL repeat containing E3 ubiquitin protein ligase 1)
- BCS1L (BCS1 ubiquinol-cytochrome c reductase complex chaperone)
- SNCB (synuclein beta)
- PRRT2 (proline rich transmembrane protein 2)
- CACNA1A (calcium voltage-gated channel subunit alpha1 A)
- GRN (granulin precursor)
- PCCA (propionyl-CoA carboxylase subunit alpha)
- HLA-DRB1 (major histocompatibility complex, class II, DR beta 1)
- MT-TH (mitochondrially encoded tRNA histidine)
- KCNQ3 (potassium voltage-gated channel subfamily Q member 3)
- HARS1 (histidyl-tRNA synthetase 1)
- FIG4 (FIG4 phosphoinositide 5-phosphatase)
- CDH23 (cadherin related 23)

Gene set: hallucinations
Perceptions in a conscious and awake state in the absence of external stimuli which have qualities of real perception, in that they are vivid, substantial, and located in external objective space. (Human Phenotype Ontology, HP_0000738)
Link: http://compbio.charite.de/hpoweb/showterm?id=HP:0000738
